# hepatoblastoma cell

Organism: Homo sapiens
Source: TISSUES (Jensen lab), knowledge channel; confidence from 1 to 5
Aspect: BrendaTissueOBO

A malignant intrahepatic tumor occurring in infants and young children and consisting chiefly of embryonic hepatic tissue.

Genes annotated directly: confidence 4, UniProtKB-RC (20):
- ABLIM3 (actin binding LIM protein family member 3)
- ACBD4 (acyl-CoA binding domain containing 4)
- ADHFE1 (alcohol dehydrogenase iron containing 1)
- ADI1 (acireductone dioxygenase 1)
- AMDHD1 (amidohydrolase domain containing 1)
- ATF5 (activating transcription factor 5)
- CPN2 (carboxypeptidase N subunit 2)
- DGAT2 (diacylglycerol O-acyltransferase 2)
- ETNK2 (ethanolamine kinase 2)
- GCKR (glucokinase regulator)
- GGT1 (gamma-glutamyltransferase 1)
- HSD17B13 (hydroxysteroid 17-beta dehydrogenase 13)
- LMF1 (lipase maturation factor 1)
- MFSD2A (MFSD2 lysolipid transporter A, lysophospholipid)
- NUGGC (nuclear GTPase, germinal center associated)
- PSMD3 (proteasome 26S subunit, non-ATPase 3)
- RHNO1 (RAD9-HUS1-RAD1 interacting nuclear orphan 1)
- SIRT5 (sirtuin 5)
- WDR77 (WD repeat domain 77)
- ZNF513 (zinc finger protein 513)

Identifier: BTO:0001666
Parent terms: is a hepatoma cell
